Organism: Homo sapiens
Source: Harmonizome dataset GO Cellular Component Annotations 2015
Set type: cellular component

Genes (2629):
ACE, PABPC1L, TMEM132A, ATP1B3, HSPA4, SLC2A5, GLB1, THRAP3, LSM6, SLC7A8, JMJD8, SERINC5, FUT3, AFM, ALOX12, BPIFB1, ROBO2, FCGBP, CAD, PEF1, TPP1, RAB35, ENO2, GAREM2, SLAMF1,
OSCAR, NCKAP1L, FABP3, ITGB2, ANXA8L1, BBOX1, GMPPA, UBE2L3, EHD4, TUBB3, ADAMTS3, MUC21, EEF1AKMT1, MAN2A1, LAT2, CFD, FLG2, GRID1, UBAC1, RYR1, ATP6V1B2, TUT4, UEVLD, ITGAV, PRKCZ,
CMPK1, ATIC, OGN, RPS20, SYPL1, DIP2B, PGLYRP2, ARPC1B, RBL2, SEMA3C, PPP1CB, TTC38, H3-4, RNF149, C8B, PDXK, FSTL1, RNASE7, LTBP4, TGM4, ITIH2, DNAJC14, DYNC2I1, GCA, HNRNPK,
PARD6B, UBE2D2, RALB, STMN1, PTPRD, LAMTOR3, KRT36, CCT6A, NPHS2, MAP2K1, RBP5, ACACA, DEFB1, RHOC, CDH6, MAPK1, GPX3, ASPA, PSMB6, AHSG, PRXL2B, NME1, SPP1, ADSS2, RFNG,
FZD4, REEP5, TIAM2, HYAL1, PPT2, LOC81691, MYH3, ITGB8, ADGRG2, H2AZ2, TAOK1, TUBGCP6, TMED10, SLC20A2, TGM3, COL6A3, HPRT1, NCALD, KLK2, PGA4, TMEM192, SMPDL3A, ESAM, CFAP20, SLC4A1,
PIK3IP1, MXRA8, NUCB1, CTDSP1, COL8A1, NUCB2, SLC22A2, FGB, KRT76, PFKL, PI4KA, SPPL2A, ITGAL, NDUFB1, CYB5A, ETFA, AGA, HAGH, HSPE1, SERPINA7, ANTXR1, EXTL2, TRHDE, SMPDL3B, SCP2,
STX4, PIGR, CLDN2, GALE, UBA1, TCP1, A1BG, PGM2, GUCA2A, SYNE2, ASS1, ELAPOR1, PTPA, ADAM15, FAM20C, CD177, MYDGF, RAB10, ENPP6, MAN2B1, TREH, ANPEP, RHOQ, RPSA, AGT,
GUCA2B, CD44, MTNAP1, CCT7, SH3BGRL2, APAF1, IDH2, EPX, PACSIN2, NIBAN1, IL18, PTPRC, SFRP1, VWA2, LAMP1, GSTT1, TXN, SNRPE, PLOD2, LAMA5, GNAS, PALS2, VDAC3, FTL, RAB29,
ATP2B2, PHGDH, TNPO1, S100A6, LRG1, DUSP23, RAB23, PABPC3, BAIAP2L1, RAP2B, RILPL2, WARS1, GPX1, KRT6C, MYH14, RENBP, SCNN1B, PROS1, MTM1, SPARCL1, MUC16, UBC, FHIT, ABCC1, SRSF1,
MBD5, ABHD14A, SAA4, TKFC, PRDX4, SCNN1A, CCDC25, CD79B, CDH15, GPM6A, SLC39A4, EEA1, KRT32, DNPH1, SOD2, SNRPD3, F11R, LUZP1, HRG, CHMP6, NR2C2AP, CANX, APOB, PKM, GC,
NPHS1, RAC1, SNED1, UBASH3A, PPT1, ACTR1B, BCAS1, ATP6V1F, UBE2K, NUDCD2, NME3, VPS36, SIAE, MINK1, CYRIB, B3GNT2, MUC1, GABRB2, CYP4A11, RPS3, UBL3, IGFBP6, LYPLA2, RNH1, GNPDA1,
LBP, C16orf89, GET3, IL10RB, ANXA1, PRKCD, PLAT, CDHR5, NDUFA13, WAS, NCAM1, PGD, SLC39A5, CLDN11, CTSE, MYO5B, ATP5PB, PGAM1, RAB25, PCDHGC5, S100A10, SDF4, SLC1A1, YWHAG, PMM2,
SLC37A2, COL6A2, ACTN4, UPK1A, SKP1, YWHAE, TCN2, RAB27B, PSMA1, PCDH12, ANGPTL2, CKAP4, ALCAM, NHERF1, LGALS8, PGLYRP1, PAXX, HSPH1, KLK11, CEACAM8, LCK, LAIR1, ACYP1, RNASE1, MTCL2,
CSK, SLC5A8, PEBP4, BAX, FKBP5, CDH13, OPCML, EPCAM, SLC3A2, DNAJA2, PLP2, ECHDC1, MPST, ANGPTL6, HBB, EEF2, IQCB1, SPON2, NUMA1, C19orf18, RAB33B, SNUPN, ACOT13, CR2, RBSN,
S100A9, SCARB1, VAMP5, S100A16, LAMB2, RAB3B, STX2, ELOB, UPK3B, SGSH, CISD1, PDIA3, ENPP3, HSPA9, RPL15, HNRNPL, TAB3, PAICS, WIZ, TGM2, OLFM4, EYS, VPS4B, TMC5, CTBS,
QPRT, GJA1, CST3, CPNE4, RPL14, GNB3, LTBP2, RARRES2, SBSN, CHCHD3, SLC25A1, SEMG2, DAB2IP, CFB, PLAU, CLDN3, LDHAL6A, BGN, SDCBP, SLC5A12, DOCK10, PCOLCE, VMO1, COL6A1, UGP2,
CAT, KRT35, QDPR, AKR7A2, PFKM, TMEM256, CYS1, KIAA0319L, BANF1, FCGR3B, NT5C, IDH1, PRG2, RTN4RL2, PCNA, RIPOR1, THRB, CTSB, ADAM9, MAN1C1, ADH5, LTF, TM9SF2, VAMP8, FBLN7,
SLC2A4, H2AC12, MOB1A, PDLIM2, GSTA1, ANXA4, DSTN, RPS11, WASF2, STK25, MGAM, HEBP1, CRYM, EEF1E1, RDX, IGFBP7, ACSL4, TMED4, FOLH1B, HPD, PTGR2, LDHC, GNG4, ARF6, PKP1,
MPO, APOD, PROM1, HGD, RNASET2, STAU1, TMC4, MFGE8, STK26, CD37, CLN5, LYZ, ANO6, POFUT4, RPL7, AGRP, COX4I1, PPIL1, RREB1, GDPD3, STAMBP, GAPDH, FASLG, SCARB2, TMEM33,
MGAT5, AGRN, SDSL, HS6ST2, AP4M1, ITGA2B, SEC14L3, ANXA7, KRT16, DNAJB4, VTN, CD74, IL6ST, RHOBTB3, NECTIN4, CARD11, CAB39L, TCTN3, FABP4, PPP1R7, HRNR, GDF15, NDUFB3, CFH, FCN2,
VPS13D, SERINC1, MT-ATP6, HINT1, CFI, JUP, AGAP2, KRT9, GNG5, ACTR1A, VIL1, SRSF7, RAB17, ITIH3, AP2M1, TFG, APEH, CRISPLD2, GK, FNDC11, RPLP1, B3GNT8, COL5A3, TIMP2, ATP6V0C,
BPI, SUCNR1, RASAL3, CCT5, ANXA13, TXNL1, SVIP, APPL2, AK1, DPP7, PGK2, SERINC2, SLC23A1, MGRN1, RFTN1, RAB1B, CASP14, PLOD3, MYO7B, GAL3ST4, PROM2, KRT72, ALDH6A1, TMEM63A, ZDHHC15,
DPP3, STK24, NECTIN2, BPHL, SUCLG1, PYGB, AKR1D1, CAPG, ITLN1, IAH1, TOM1L1, PLXDC2, APPL1, RP2, SRP9, DLST, SPINT1, PFN1, DNAJC5, BRK1, ASAH1, EMILIN1, TRAP1, EPDR1, BAIAP2,
CD101, CTSV, CHMP2B, ATP6V0A1, FETUB, CES3, H2BC9, UACA, SLC22A13, DNM2, ACTR2, GP1BA, GSTO1, HBM, SIRPA, PSMD3, RPL26L1, KRT6B, CARMIL1, CD248, PAM, ENTPD2, PFN2, KRT86, PSMD8,
ATP6V1D, RPL26, VPS26A, HNRNPM, LCN1, KIF12, PSMA2, CRYZ, KLK1, MYLK4, MESP2, ACY1, CHMP4C, KRT19, DYNLRB2, ADAM10, FIGNL1, PEBP1, REG1A, ENTPD6, GBE1, SLC30A7, HID1, KRT74, BMP3,
MYO6, SLC22A6, ACAT2, SH3BGRL3, ERMN, VPS29, PKD1L3, RUSC2, CAP1, SZT2, DEFA3, HSP90B1, ENO3, CRABP2, LRRC26, TMEM38A, MUC13, NAA50, CNN2, ALDH8A1, STXBP4, GANAB, ACLY, CHMP1B, GALNS,
GALK1, TOMM70, PLPP1, DNAJB3P, PRTN3, CPZ, PROCR, HADHB, PTBP1, SPR, PGAP6, MUC5B, ARHGDIA, SOD3, TPRG1L, ARMC9, PRR27, CNP, ECHS1, KRT73, DSP, LRP2, THBS4, PRKAG1, AMY2A,
PDGFC, PHB2, PON3, SERPINA10, AOC1, PTPN13, PLA2G2A, PLSCR4, CLEC3B, BST2, ENPEP, FRMPD1, MME, MYADM, FERMT3, TSPAN6, FLOT1, ORM1, BEND7, KRT33B, ARSL, SERPINI1, PTPRA, TSPAN8, PTMA,
LHB, MIEN1, ITGA4, TWF2, MARK3, GGH, MYO15A, NIBAN2, DAAM2, ARSB, TNFSF13, AKR7A3, DNASE1L1, CRTC2, SERPINF2, GSTK1, THSD4, KRT75, GAA, DUSP26, COL4A2, NRAS, PTPN23, CYFIP2, ANXA3,
POLG2, SNX12, PI16, ADH6, ST3GAL6, EIF3I, UBE2NL, ACY3, TP53I3, NAAA, ZNF763, STXBP3, RPS15A, AARS1, PLA1A, WWP2, SERPINA6, LPL, TMC8, CPNE7, RAB34, MYO1C, GAS6, ATP5F1A, CEACAM1,
CD2AP, STK10, S100A4, RPS14, BKGD, ATP6AP2, LYPLAL1, CDH2, NUDT1, NHLRC3, H2AC6, PRDX6, MYOF, THBS1, H1-4, ALDOC, ACTR3B, APOA2, C6, CUL3, SLC3A1, ENO1, HPGD, RASSF9, TUBB6,
PLCD1, HGS, CP, MGAT4A, IGSF11, SLC2A3, SERPIND1, TPMT, MCF2, PARK7, LMAN2, BPTF, VPS35, ATP5MF, DYSF, MAN1A1, ARSD, MST1, SCLT1, TMT1A, SECTM1, LDHA, BID, RNASE3, NAT8,
RUVBL2, ADIRF, PLCB1, SERPING1, KPRP, ACP2, CSF1, TOR3A, TMEM59, CPPED1, SDC1, CPNE2, SDCBP2, PPIC, KRT79, NDUFB10, APMAP, H1-5, RALA, PIP4K2C, OSBPL1A, TBC1D4, MMP9, CYSTM1, GSTP1,
PLSCR1, SNX9, TNFSF10, SSR4, PDCD10, DHX36, PTPRS, SLC26A9, PCK2, GPRASP3, CRB3, HSPB1, KLK3, CETP, PGA5, IFITM3, CREB5, VAV3, IFT20, ATP6V0A4, CDH1, PAH, FIBP, EPHB1, ITGB4,
PRKCB, GYPA, TIMP1, MSRA, MITD1, ROBO4, DRC9, CADM4, C1R, PGAM2, SERPINF1, RBP4, GRHPR, OCRL, WDR1, COMMD7, RELT, IMPDH2, SNF8, ABCB1, CTNNB1, FAM162A, FN1, GSN, APOM,
SEC11A, PADI1, UBE2V2, CAMK4, ORM2, DES, MUC7, SLC25A3, SLC35F6, AMN, ATAD2, DOP1B, HAAO, PLXNB2, RPLP0, GLRX, ATP6V1E1, ACTBL2, ART3, SMC2, KRT10, TARS1, RPL30, MTPN, CDC42,
QSOX1, GMDS, ACTC1, ACADM, FREM2, PFDN2, MGAT1, GSTO2, COXFA4, CHD2, ATP8A1, NAMPT, INHBC, QPCT, NAPEPLD, VDAC2, MYO1D, SH3GL3, ATP5PD, MYH11, RBKS, MPDU1, GOLGA4, ACP3, POTEI,
FSCN1, GLUL, SLC38A1, DSG3, TGFBR3, SULT2B1, CALR, ADGRV1, DMKN, SPINK5, GGCT, CILP2, POTEF, USP14, CADM1, NPC1, DCXR, S100A8, SAA2, MMP24, COCH, DNHD1, CR1, PGRMC1, GLO1,
TMC6, PADI2, GNA13, SUCLA2, GNG7, RAP2A, RFC1, SHISA5, PA2G4, LCP1, VDAC1, B3GAT3, RPS16, FAM168B, APRT, GPR155, CDK5RAP2, PON1, C1RL, LTA4H, ITGA3, GAMT, H2BC13, RAB8B, DPEP1,
KRT8, SLCO4C1, SERPINB4, NAPB, MYL6, EIF5A, A2M, ALDH3A2, PIP, LOXL4, TPM4, EFNB1, FAM20A, NAGK, CLDN5, UMOD, PSMC6, CSPG4, PCK1, SPTBN5, GSTM2, GNB2, PSAT1, IL18BP, UPB1,
DECR1, C11orf52, RRM2B, VWA1, NHERF2, CRK, PKHD1, TEKT3, RAB7A, FABP5, MNDA, TBCA, NCS1, C5, ITFG1, TBC1D15, BPGM, ACTA1, FCRL4, CDC42BPA, PACSIN3, VPS37D, GBP6, RPS8, SERPINA5,
CTSH, SIT1, PILRA, ACOT7, HIBCH, TPM3, GPX4, NDUFB9, EEF1G, PPP2R1A, PHB1, RHOB, SMURF1, YWHAQ, DERA, ATP6V1B1, NRF1, PUDP, COPS4, CCN5, ICAM3, CD55, POTEE, PSMD2, SERPINH1,
FAM151A, HSPA6, CXCR4, CEACAM5, N4BP2L2, CPD, GPC3, KIFC3, CHP1, NT5E, FUT2, PKD1, CIB1, AEBP1, DNAJC7, PROZ, CD209, CPNE5, ASH1L, YWHAZ, TLN1, TMEM52B, IRF6, SLIT2, GEMIN4,
DYNC1H1, CMBL, SERPINB5, LPO, ARF4, PRELP, FAT2, NUCLEOLIN, RPE, ACOT2, KPLCE, AHSA1, SERPINI2, CD276, SELENOP, SPHKAP, NUDT3, ICAM2, RPL12, NARS1, S100A13, PCYOX1, PFAS, CUL4B, ARL1,
CHL1, PSMD13, C3, PSMB5, WWP1, SLC22A8, RARS1, NCKAP1, UBE2D3, LCN2, SERPINA1, NPNT, GNAI1, PSMB2, GOLM1, PPA2, EIF3K, ACTG2, SLC22A5, FKBP1A, PMP2, CAPN7, CTSZ, CD63, DUT,
CAPNS1, TMPRSS2, CD274, GM2A, TUBB4B, PLOD1, CHMP1A, ACAA2, EIF6, S100A11, KPNA4, TRIM23, ITGB6, CTSA, ATP5F1B, SLC15A2, ACO1, GLG1, GIPC1, SHBG, PAFAH1B2, ATP5PO, PGC, ABCB4, RPS29,
AHCY, PEX1, MACROH2A1, G6PD, KRT25, PSMC5, RPS3A, LAD1, SEMG1, H2AC7, DAD1, TINAGL1, ENPP4, CHMP4B, PLPP3, NFASC, UCHL3, CAPZB, CHMP4A, PGLS, DCTN2, PRKCA, AKR1E2, ANXA6, RPL24,
GGACT, VPS28, CD300E, PAFAH1B1, TUBA1A, CCDC30, VNN1, FLRT2, SERPINB6, CLIC6, GNB1, ITGB7, GINM1, SLC5A5, RAP1A, PNP, TST, PM20D1, PDGFD, NAIP, CFL2, ECH1, MAN2B2, CRP, ARL6IP5,
RAPGEF3, PSG4, FSHB, HDDC2, IGLL1, YES1, COL15A1, FGL2, H2AX, SMO, MAP4, ALOX15B, XPC, ATP1B1, CD70, F12, SMS, NID1, NAXE, PDXP, MDH2, MB, ALDH3B1, COL14A1, HBZ,
PCLO, LDHB, CD81, LSP1, CD300A, CRISP3, LCAT, MTMR2, ANGPT1, SPATA31H1, RETN, GNB4, C6orf58, RRAS, SLC13A3, TSPAN3, RTN4RL1, TSPAN15, CA6, ENDOD1, PGM1, NUDT9, CRIM1, FAM234A, OR11L1,
BTN2A1, COX5A, TTN, BEX5, RPS25, DSG2, CLPS, SIRPB1, RACGAP1, UBE2N, RTN4R, CS, UCHL1, F3, FKBP4, ZDHHC1, TSPAN1, PIK3C2A, H2AC20, RHEB, AXL, H2AC1, SLC1A4, VSIG4, SNRPB,
STX12, MAPK14, LILRB4, VCP, ARL2, FBXO2, SLC46A3, CLTCL1, GLIPR2, ZNF420, APOH, PKD2, TRMT112, GLYAT, PSMB1, CD40, STUB1, SMR3B, KRT77, TRPV6, COL5A1, DNAJB9, IST1, SNAP23, VPS37B,
SULT1C2, ECM1, DNAJA1, PRKRIP1, KRT5, SEC13, CAPN1, MEGF8, WNT5B, VCAM1, DNASE1, NQO2, AKR1C3, BSG, PLA2R1, HINT3, IQGAP2, ENTPD5, PLPBP, ITGB3, GALC, MUC4, OSTF1, UPK1B, GALNT3,
CD47, UGDH, GNG2, GSTA2, B2M, RAB19, CCT3, ERV3-1, RHOJ, FAM3B, SUSD2, RPLP2, MYLK, APLP2, PNPO, GATM, DDAH2, CC2D1A, ZNHIT6, ALDH1L1, PTRHD1, CPQ, BCR, ANO1, PTP4A2,
GP5, PCSK1N, ARL3, HNRNPC, SNCG, GDF2, TNFRSF8, PATJ, CST4, PIN4, TRIP10, VAT1, MYL12B, RHCG, CSNK2B, SLC6A14, RUVBL1, CCT4, TM7SF3, CNFN, ZNF711, GMPPB, LRRN4, GLRX3, MTHFD1,
ATP5F1C, TMEM205, HSPD1, PCDH15, SELENBP1, GGT1, GPI, CFTR, COBLL1, GREB1, PPP2CB, DDR1, TXNDC8, CFAP70, TUBB2A, NPAP1, SERPINB1, PCOLCE2, HNRNPDL, VPS25, RNASE2, KIF3B, TPPP3, SAFB2, RPL5,
FAT4, AKR1C1, CD59, EIF3B, ALYREF, SND1, COPA, GNAL, MT-CO2, TUFM, FLNB, SUB1, NSF, TFF2, RNASE6, DSC1, TUBB, TWSG1, SRSF2, ACTB, AKR1A1, MYH9, PPL, B4GALT1, DYNLL1,
PRCP, DPP6, DDX19B, DDTL, DST, DSG1, BLOC1S1, SCRN2, DDX23, AOX1, PSMB7, PECAM1, HLA-DRB1, NXPE4, CHID1, COMT, CD320, TGFBI, RAB13, PXDN, EPS8, CNKSR2, VWF, PLS1, AKR1B1,
GFPT1, UXS1, SNRPD2, PLBD2, NOX3, CCNY, GALNT2, RARRES1, GNAI3, TEX264, KRT78, PDZK1, GPA33, CORO1A, DNM1, TECTA, RAB5C, H2BC15, PRRC2A, PDIA6, MAT2B, ST3GAL4, H2AZ1, KRT24, AHCYL1,
ARRDC1, PLEKHA1, SH3GLB1, YWHAB, LGALS3BP, RPS27A, NAPSA, PSMA3, HNRNPA1, CYP2J2, RAB4A, LGMN, GP2, CLTC, PODXL, ANP32B, SYTL1, ETFB, ALAD, CYB5R1, CAPN2, GNA11, PPM1L, SLC44A1, URM1,
ARHGDIB, P2RX4, PLA2G15, VPS13C, CDKL1, GHITM, FBN1, ITIH4, KRT7, CRB2, PSMB8, IGSF8, FOLR1, CUX2, RND3, SLC13A2, REEP2, MBLAC2, COMP, COX7A2, ARHGEF12, KLK14, XYLB, CLEC14A, TFRC,
NLRP4, SPTBN1, WASL, TUBA1B, C1QTNF3, PSMA5, RAP1B, GRB2, XPNPEP2, FNBP1L, PARP4, DBI, FBP2, KRT1, CD33, GDI2, LAMC1, PSMD1, RSU1, IGFBP2, CTSC, SLC6A13, ASXL1, CPNE6, BLMH,
RHOG, METRNL, MSN, CD27, DDX11, PYGM, SLC2A1, DHRS4, HUWE1, KL, SMIM1, GSTA3, RAB11B, DYNC2H1, SLC16A1, TAC3, CTSL, EPB41L2, ACTG1, PHPT1, BTN2A2, SLC25A5, CAMP, PCDH11X, STX7,
LUM, EPHX2, SLC44A4, PRDX3, EPS8L2, SOD1, SARS1, CDH11, EFEMP1, SCAMP2, LAP3, RAB2B, SNTB2, PDCD2, ELFN1, RPS28, PALS1, AQP5, KRT28, ARSA, SLC26A11, CPVL, ABHD8, ADIPOQ, PLVAP,
ANXA2, CAPS, SERPINB12, HLA-DRA, PLXNA1, TMED9, REG1B, CACTIN, MTCH2, TOR1A, KNG1, AHCTF1, EPHA10, SCGB3A1, PDCD6IP, MYH13, ISLR, SNX2, GOT1, KALRN, RPL27, STEAP4, SCRIB, ARHGAP23, MYO5C,
RPL3, IGF2, TMBIM1, ITSN2, MYO1G, TOMM40, RACK1, PLAUR, MRGPRF, AGMAT, A4GALT, LIN7A, OTUB1, RPL10A, ACTR3C, GNG12, BTD, NAA16, CLIC4, CMTM6, PTGES3, SDK1, KNL1, ARL8B, ZSCAN23,
HSPA13, NPEPPS, SUMO3, MYL6B, ARL6, UBE2G1, ALDH2, SPAG9, RNF11, VTA1, TFF3, COPS6, MAPKAPK2, ITM2B, CRNN, SRP14, ANXA11, HOGA1, CBR1, ABHD6, PSMD12, MGST3, EIF3H, PRKAR2B, ZMPSTE24,
GP6, TMEM106B, KRT15, NCSTN, PM20D2, DDT, SH3GL2, HEATR5B, KMO, KRT71, GK2, SPINK1, BPNT1, HSP90AB1, CTDSPL, PLD3, CACNA2D1, WASF3, GPLD1, SYNGR2, ALDH1A1, HAO2, TPST2, PSMB9, ITGAM,
OXSR1, ABHD14B, EDIL3, KRT14, KIRREL1, UGT1A9, AUP1, LASP1, HSPA5, SCPEP1, MAGEF1, KLKB1, KCNG2, WNT5A, MAN1A2, RTN3, KRT17, ERP44, MMP7, BCL2L2, MARCKS, HSPA8, SHROOM2, MINPP1, DNAJC13,
CYFIP1, CD58, CRKL, AIF1L, SI, GFRA1, ALDH9A1, RAN, LMAN1, LGALS3, SAT2, CLSTN3, ATP6V1A, NDRG1, GLTP, NPR3, SDHB, AQP2, UGT2B7, XPNPEP1, ERAP1, C7, APOC3, TNIK, SCN10A,
DSC2, EVPL, RAC2, OAF, HPR, CEMIP2, MIF, PSMA8, MMRN2, COLEC12, TXNDC16, MTMR11, CILP, MOB1B, SHMT1, CRTAC1, TMPRSS11D, SCNN1G, CZIB, CLCF1, TRIM36, STRIP1, ITGB1BP1, OGFOD3, GNAQ,
NEDD8, AQP1, C1S, CYBRD1, NIT1, SRI, MDP1, ENOPH1, EPN3, CALHM5, CLASP1, KCNMA1, SLC27A2, PRNP, FCER2, PRKAR2A, PPA1, INSR, ACOT11, CTNND1, DNM3, ATP6V1C2, NEU1, CUTA, KRT26,
PTP4A1, CD5L, PABPC1, DCD, NAPG, ESD, ALDH7A1, HPN, UGGT1, TBC1D10A, GSR, EFEMP2, GDA, ACTN2, VAMP2, S100A14, OLR1, RAB5B, SCAMP3, ALDH1L2, ACSM1, EHD1, RPS2, STX3, SLK,
TOLLIP, EFHD1, SFT2D2, CD14, TAF6L, CLIC5, FKBP2, PRPH, TALDO1, CDSN, ERP29, CPNE8, CCL28, FUT6, NAGLU, HAVCR2, APP, PSAP, IGLL5, RAB3D, GALNT7, TMEM109, CA4, MAPK3, RAB1A,
MFAP4, NDRG3, PEX11B, CSTA, UFSP1, BLVRB, PPIA, IVL, ST6GAL1, LILRA5, BASP1, CSE1L, FH, PPP2CA, CHST14, ELANE, NCOA3, TSG101, GFRA4, AP1S1, RTN4, PCDHGC3, AZU1, ECI1, DLK2,
ARF1, CDHR2, PITPNB, PPP1CA, UPK2, HEXB, GATD1, RBBP9, IMPA1, ACE2, C1QA, FGF9, VCL, LGALS9, LRRC15, SLC26A4, COASY, MOGS, UFC1, RPS17, ACTA2, PSMD14, MVB12A, EHD2, GNS,
BHMT2, TIAL1, YWHAH, SLC5A2, DUSP3, ATP6V0D1, PGAM4, TSPO, CNTN1, RAB8A, GPRC5B, PTGS1, APOA1, FUCA2, DDB1, ANXA9, B3GNT1, APOC2, ABCB11, ITCH, ARF3, SERPINB9, TBC1D21, GFUS, DUOX2,
EFR3A, DBNL, STXBP2, GNG10, ALDOB, COPS8, SERPINA3, CAPZA2, CPE, DLG1, SQSTM1, AMY2B, C1QC, MTAP, GNAI2, GPC4, PTPRO, MDH1, EIF2S3, RNASE4, ALDOA, MIOX, CTSD, PRADC1, KRT13,
XPNPEP3, ARPC2, ARL8A, SLC7A5, ARMC3, ARPC5, EPHB4, RAB14, RPS5, LIFR, MID2, SLPI, LXN, DPP4, IARS1, PCBD1, PI3, SERPINA4, FGL1, H1-8, CLIC1, EIF4A1, CDC37, FUZ, FXR2,
LAMA2, FBLN1, CDC42SE2, SSC4D, PRKACB, RPS4X, VPS37C, IGFBP3, GIPC2, CREG1, THY1, RAB11A, ALB, RGMA, POLG, SFN, SLC1A5, ATP5MK, RPL22, ST3GAL1, MNMIP1, IL1RN, DDR2, NTPCR, HNRNPD,
SLC6A19, HLA-E, SSBP1, SCIN, TGM1, ZG16B, ZNF486, KPNB1, HLA-DRB5, GRN, TEKTL1, GOT2, MGP, SELENOF, RAP2C, GART, PWWP3B, NIT2, UBB, NAPRT, RAB9A, NEGR1, TF, VASN, CD19,
CFL1, NEDD4L, KDELR2, C8A, GNPTG, RAB22A, ABAT, MAL2, KIF3A, ACADSB, RPL35A, PGK1, VPS4A, PVR, P3H1, FAS, CACYBP, TOM1L2, CXCL12, SEC14L2, INKA1, EGF, COMMD1, GSTM3, COTL1,
PSME1, GPD1L, APOC1, LRRK2, KLK13, DPYS, PPIAL4A, PTER, GGT6, TUBB8, BPIFB2, H2BC21, UQCR10, GLOD4, MLLT3, ST14, FASN, FAT1, DDX5, ICAM1, HSPG2, ADCY1, PTGDS, BHMT, EIF3E,
H2BC18, DARS1, H2BC14, CYB5R3, SPP2, MPI, PDE8A, EPS8L1, LAMP2, ALDH16A1, RPS19, LIPA, PAPPA2, AKR1C4, ARHGEF18, ALDH1A3, PTH1R, RAB2A, SNX3, UBA52, NANS, PLCG2, SLC22A11, PEPD, SYT7,
SERPINE1, ZNF114, GPRC5A, PRXL2A, TEX14, KRT37, PLEC, PLEKHA7, RNPEP, RAB3GAP1, HIKESHI, VPS50, YBX1, ABCB6, ACTN3, SAR1A, DAG1, HEXA, RRM1, RRAS2, PCBP1, PRDX5, PBLD, IDUA, SNX29,
ACAT1, RHOA, C8G, CNDP2, FXYD3, MLPH, PCBP3, PDZK1IP1, PDHB, FXYD2, ITGA1, SRC, PTTG1IP, CPN2, H2BC5, MYO5A, PTGR1, MYO1E, SLC44A2, MPHOSPH8, GEN1, JADE2, HBS1L, ADGRG1, AMBP,
PLG, VIM, MYO1B, CALML5, AHNAK, SCEL, PLAA, KIFAP3, BTG2, NPC2, DPT, SLC5A10, ACP1, HP, GRM5, PRDX1, HSPA2, CAB39, CPB2, SLC25A25, EFNA1, UBXN6, CAND1, PKLR, SEPTIN7,
AASDHPPT, RPL34, OMD, ANGPTL1, KRT2, SLC12A3, GYG1, CRISPLD1, FAM3C, SERPINB13, PPP3CC, ARL15, DNAJB1, FABP1, FRK, RHOF, SLC9A1, H2AC25, CD86, CKB, RPL23A, H2AC21, CSRP1, AKR1B10, CA2,
ITIH1, SEPTIN11, ECE1, RPL31, CLTRN, RPL7A, ADGRE5, GCNT3, CHMP2A, GSS, SCGB1A1, GUSB, KRT3, ARPC1A, SORD, PVALB, FCGR2A, VASP, ATP6V1C1, NAPA, PSMB4, TXNDC17, PSMA7, CD300LG, KRT27,
FUCA1, GARS1, TAGLN2, PDCD1LG2, B4GALT5, LAMTOR2, KRT6A, GBA1, PCBP2, FGR, RAB43, C1QB, FBLN2, LTBP3, CTSF, SH3BP4, TAX1BP3, PSMB3, CDH16, PSME2, SPTAN1, SEMA5A, PPIB, ISOC1, ABCC11,
SMIM24, SLC12A9, TMPRSS11B, ASL, PHLDA3, RAB15, BDH2, EZR, CD46, PRPS2, EDF1, F11, CD7, RPL11, KCTD12, TNFAIP3, H2AJ, MACROH2A2, C1QTNF9B, RIDA, RPS10, HSP90AA1, AZGP1, KIF27, IGFALS,
CTNS, RPS13, ATRN, PRSS8, TPI1, CD53, CD22, C5orf46, SLC22A12, LSR, CAPZA1, ZNF445, MYL12A, HPX, SERPINC1, PCMT1, ARPC5L, THSD7A, LAMB1, SYAP1, FLOT2, F2, CFHR3, CROCC, CD38,
EIF2S1, RPS9, FAM209A, STXBP1, LAMA3, GPR180, CTTN, CSTB, NIPBL, DDAH1, DDC, TAF1B, COL1A2, S100P, NBR1, DOCK2, CHI3L1, SNX18, DPYSL2, IFT25, EXT2, MVP, ERLIN2, BPIFA2, NDRG2,
HEBP2, SLAMF6, NKX6-1, ABI1, HPCAL1, ACMSD, MARCKSL1, RPS18, DDX3X, SPTBN4, CD9, C6orf120, PTPRJ, DNASE2, PSMD11, STK11, PRKCI, PSMA4, RIMS2, HIRA, ANXA5, PTPRF, MTARC2, SLC12A2, ATP6V1H,
RAB27A, EEF1A1, NCCRP1, PPP2R1B, CPNE3, RAB5A, CLSTN1, RPS7, FBLN5, COL12A1, GPT, PDGFRB, LAMTOR1, ARHGAP1, TUBB1, CRYL1, CLRN3, NID2, ANKFY1, CNTLN, RPL28, F9, WFDC2, CTSG, PDCD6,
ALPL, NEB, PITPNA, C1QTNF5, SERPINB8, CBLC, IQGAP1, MS4A1, SAA1, PHIP, PSMA6, MVB12B, FOLH1, S100A7, SLC5A1, SCN11A, FBL, ATP6V0D2, CANT1, JCHAIN, FGA, BLVRA, CARHSP1, CYSRT1, MELTF,
GPX2, PSMD6, SEMA3G, PSMD7, CPM, TOR1B, PTPRG, CLMP, MARS1, CTH, SMPD1, NEDD4, NUDT14, HYOU1, B4GALT3, CCT8, INPP5A, PRSS1, DNAJC3, SAMM50, SLC5A9, TAX1BP1, HDHD2, KHK, POGLUT1,
SPRR3, KRT31, KRT18, TYK2, NQO1, MEP1A, EXOSC9, IGF2R, RYR2, PPCS, AK2, CAPN5, GGTLC2, SERBP1, ACTR3, SLC4A4, PFKP, BST1, ITM2C, TXNDC5, RAB21, APOE, FMNL1, LYNX1, CDK1,
CUBN, SPEN, RHOT2, COX5B, SLC12A1, RBMX, FTCD, EML5, COL18A1, C1GALT1C1, TUBB4A, BROX, NUDT5, PRSS3, ATP2B1, ACP5, MEST, TIMP3, APCS, DNAJC11, SORL1, ANG, ARSF, SLC9A3, FLNA,
CHMP5, CEP250, CLCA4, ATP1A1, ALK, LRRC57, ACVR1B, DMBT1, HMCN1, FBP1, PAFAH1B3, TNXB, C9, MYH10, TXNRD1, FURIN, SRPRA, LGALS1, PCDHGB5, EIF4E, KRT84, NAGA, CORO1B, GLA, C2,
WNT9A, CLIC3, ST13, MXRA5, PTPN6, RAB6A, CCT2, MASP2, NDUFB4, C1orf116, CFHR1, TMEM106A, CD48, KRT38, LYPLA1, LYPD2, TACSTD2, SERPINB3, AP1M1, PRKACA, TRMT10A, CD82, MINDY1, ARPC3, FUT8,
DCTD, MYOC, NUTF2, SLC26A2, ITGB5, FTH1, GSTA5, PRDX2, UGT1A6, PMVK, GPD1, GALNT16, ATP5MG, LAMA4, TUBA4A, ACTN1, TPT1, KRT12, CDC42BPB, CST5, CRYAB, UQCRC2, HNMT, CLU, HSPA12A,
MRAS, TTR, CPNE1, NEBL, SDC4, GOLGA7, PPFIA2, TRABD2B, CALML3, GNAZ, CD84, TKT, FGG, DHRS2, PYGL, CA1, ITGB1, GSTCD, ATP6AP1, LYVE1, LYN, DAB2, PRKCH, SPRR1B, GNA14,
MAOB, FCGR3A, RAC3, UBE2M, PLLP, NUBP1, MVK, RAP1GDS1, SLURP1, FAH, PDCD5, LIN7C, RPL23, ATP6V1G1, SLC36A2, CST6, MON2, H2AC14, CALB1, HDAC11, SPAST, RAB18, TSLIG1, GPRC5C, CPNE9,
SEPTIN2, TOM1, STOM, PI15, SHMT2, OLA1, RPL4, SEMA3B, TTYH3, HTRA1, POTEJ, ENTPD1, ARG1, VAMP7, YKT6, SH3BGRL, SPG11, GPC1, LANCL1, RPL37A, GALM, P4HB, ARF5, UFM1, KLK12,
FAM171A1, UPK3A, BCAM, UTRN

Set: extracellular vesicle
Any vesicle that is part of the extracellular region. (Gene Ontology, GO_1903561)
Link: http://amigo.geneontology.org/amigo/term/GO:1903561
